Gene set: DANAZOL
Species: Homo sapiens
Database: Harmonizome dataset DGIdb Drug Targets 2026
Description: A 17beta-hydroxy steroid that has formula C22H27NO2. (Chemical Entities of Biological Interest Ontology, CHEBI_4315)
Link: https://dgidb.org/results?searchType=drug&searchTerms=DANAZOL
Set type: drug
Association: protein-drug associations by data aggregation and curation
Measurement: association by data aggregation

Genes (14):
- MBL2 (mannose binding lectin 2)
- CGB5 (chorionic gonadotropin subunit beta 5)
- STS (steroid sulfatase)
- PLG (plasminogen)
- CP (ceruloplasmin)
- GNRHR (gonadotropin releasing hormone receptor)
- CXCL8 (C-X-C motif chemokine ligand 8)
- ESR1 (estrogen receptor 1)
- PGR (progesterone receptor)
- CYP2C9 (cytochrome P450 family 2 subfamily C member 9)
- CYP1A2 (cytochrome P450 family 1 subfamily A member 2)
- CYP2D6 (cytochrome P450 family 2 subfamily D member 6 (gene/pseudogene))
- CYP3A4 (cytochrome P450 family 3 subfamily A member 4)
- AR (androgen receptor)
